GO term: endocannabinoid signaling pathway
Species: Danio rerio
Database: Gene Ontology annotations
Description: The series of molecular signals generated as a consequence of an endocannabinoid binding to a cell surface receptor. The pathway proceeds with the receptor transmitting the signal to a heterotrimeric G-protein complex and ends with regulation of a downstream cellular process, e.g. transcription. Endocannabinoids are small molecules derived from arachidonic acid, anandamide (arachidonoylethanolamide) and 2-arachidonoylglycerol.
Identifier: GO:0071926
Synonyms: endocannabinoid signalling pathway
Parent terms: is a cannabinoid signaling pathway
Aspect: biological process
Evidence codes: IMP mutant phenotype

Genes annotated directly (1):
- dagla (diacylglycerol lipase, alpha): acts upstream of or within, IMP PMID:27623930
